Organism: Homo sapiens
Source: Harmonizome dataset HMDB Metabolites of Enzymes
Set type: metabolite
Association: protein-metabolite associations by manual literature curation
Measurement: association by literature curation

Genes (34):
APOA1, APOA4, APOA5, APOB, APOC3, APOE, CD36, CEL, CES1, CETP, CPT1A, CPT1B, CPT2, DGAT1, DGAT2, LIPA, LIPC, LIPE, LIPF, LIPG, LPL, MGLL, MOGAT1, MOGAT2, MOGAT3,
MTTP, P4HB, PLB1, PNLIP, PNLIPRP1, PNLIPRP2, PNPLA3, PNPLA4, SLC27A1

Gene list: TG(18:1(11Z)/22:0/20:5(5Z,8Z,11Z,14Z,17Z))
Link: http://www.hmdb.ca/metabolites/HMDB49194
